# hepatocellular clear cell carcinoma

Organism: Xenopus tropicalis
Source: Alliance of Genome Resources disease annotations
Evidence codes: IEA electronic annotation

Associated genes (5):
- idh2 (isocitrate dehydrogenase 2 (NADP+), mitochondrial): implicated via orthology, IEA based on IDH2 (Hsa)
- lepr (leptin receptor): marker via orthology, IEA based on LEPR (Hsa)
- lep (leptin): marker via orthology, IEA based on LEP (Hsa)
- tert (telomerase reverse transcriptase): marker via orthology, IEA based on TERT (Hsa)
- idh1 (isocitrate dehydrogenase 1 (NADP+)): implicated via orthology, IEA based on IDH1 (Hsa)

Identifier: DOID:5016
Synonyms: clear cell carcinoma of the liver cells; hepatocellular carcinoma, clear cell type
Parent terms: is a hepatocellular carcinoma
